microRNA set: LAMC3
Species: Homo sapiens
Database: miEAA, miRTarBase mature

microRNAs (16):
hsa-miR-661, hsa-miR-196a-3p, hsa-miR-7703, hsa-miR-6512-3p, hsa-miR-6720-5p, hsa-miR-5694, hsa-miR-1285-3p, hsa-miR-5189-5p, hsa-miR-939-3p, hsa-miR-6860, hsa-miR-4252, hsa-miR-3187-5p, hsa-miR-766-3p, hsa-miR-508-5p, hsa-miR-612, hsa-miR-4793-3p
